# pharynx

Organism: Caenorhabditis elegans
Source: WormEnrichr library Anatomy GeneRIF Predicted zscore
Set type: genes predicted for the term from their co-expression with genes already linked to it

Genes (200):
ncam-1 wdfy-3 lgc-39 dip-2 afd-1 jmjd-3.1 cdh-1 plx-1 pes-4 dnbp-1 mrp-1 dys-1 daf-19 syd-1 rgs-6 scd-1 seb-3 che-3 cmk-1 ZK265.7 sup-37 lad-2 rbc-1 unc-18 toca-1
zoo-1 spc-1 H10E21.5 M02E1.1 soc-2 exc-7 wdr-62 zag-1 rrc-1 rpm-1 hlh-30 ddr-2 che-12 F28E10.1 pef-1 ctbp-1 hda-4 daf-3 unc-16 unc-80 fmil-1 dyc-1 zfp-1 egl-30 mig-10
jnk-1 nep-21 egl-44 nhr-3 syg-1 plx-2 vab-10 F10G8.8 bug-1 ptl-1 egl-8 unc-103 lin-17 klc-2 unc-14 miz-1 camt-1 ZC190.4 jac-1 cla-1 exc-5 pitp-1 attf-4 ptp-3 nhr-45
cst-2 toe-4 cfi-1 Y43F8C.3 jph-1 rig-3 lin-2 F26F12.3 gfrl-1 bam-2 qui-1 slo-1 nhr-1 B0198.3 ncx-2 vab-3 inx-1 nsy-1 spv-1 klp-4 Y39G10AR.11 unc-73 kpc-1 ptp-1 tub-2
hif-1 pde-4 unc-33 nlr-1 egl-10 W03G11.4 lec-3 kcc-2 dgk-1 unc-43 unc-10 K09F5.6 kin-2 ckr-2 myrf-2 kin-29 T13H5.1 unc-2 plc-1 ldb-1 aex-3 cpna-5 pry-1 rhgf-1 F25F8.1
unc-9 unc-79 DH11.5 egl-19 sipa-1 unc-83 gbb-1 F33G12.6 daf-5 frm-3 unc-36 rsf-1 fln-2 unc-68 din-1 uig-1 tpa-1 jip-1 T12A7.2 tln-1 apa-2 C34F6.10 par-1 rbf-1 abts-3
grk-1 unc-44 unc-70 atgp-1 sem-4 kin-1 pde-1 K05F1.6 mig-38 ceh-6 unc-49 F10E7.9 lin-14 gogo-1 shn-1 lev-10 Y64G10A.7 tag-278 ttx-1 tax-6 rig-1 sma-9 lin-59 syg-2 T28D6.4
lim-9 acy-3 frm-7 dlk-1 dep-1 egl-2 zfh-2 unc-13 unc-7 magi-1 F43B10.1 F32B5.7 unc-51 nrx-1 ace-2 nlg-1 Y54G2A.26 hlb-1 olrn-1 T23F2.2 unc-53 lrch-1 madd-2 mpz-1 unc-82
